Organism: Saccharomyces cerevisiae S288C
Source: Alliance of Genome Resources disease annotations
Evidence codes: IEA electronic annotation

Associated genes (1):
- FMT1 (methionyl-tRNA formyltransferase): implicated via orthology, IEA based on MTFMT (Hsa)

Disease: combined oxidative phosphorylation deficiency 15
A combined oxidative phosphorylation deficiency that has material basis in homozygous or compound heterozygous mutation] in the MTFMT gene on chromosome 15q22.31.
Identifier: DOID:0111491
Synonyms: COMBINED OXIDATIVE PHOSPHORYLATION DEFECT TYPE 15; COXPD15
Parent terms: is a autosomal recessive disease; is a combined oxidative phosphorylation deficiency
